# SHC1 events in EGFR signaling

Organism: Homo sapiens
Source: Enrichr library BioPlanet 2019
Set type: genes taking part in a curated pathway
Resource: https://tripod.nih.gov/bioplanet/

Genes (17):
- CDK1 (cyclin dependent kinase 1)
- EGF (epidermal growth factor)
- EGFR (epidermal growth factor receptor)
- GRB2 (growth factor receptor bound protein 2)
- HRAS (HRas proto-oncogene, GTPase)
- IRS1 (insulin receptor substrate 1)
- IRS2 (insulin receptor substrate 2)
- KRAS (KRas proto-oncogene, GTPase)
- MAP2K1 (mitogen-activated protein kinase kinase 1)
- MAP2K2 (mitogen-activated protein kinase kinase 2)
- MAPK1 (mitogen-activated protein kinase 1)
- MAPK3 (mitogen-activated protein kinase 3)
- NRAS (NRAS proto-oncogene, GTPase)
- RAF1 (Raf-1 proto-oncogene, serine/threonine kinase)
- SHC1 (SHC adaptor protein 1)
- SOS1 (SOS Ras/Rac guanine nucleotide exchange factor 1)
- YWHAB (tyrosine 3-monooxygenase/tryptophan 5-monooxygenase activation protein beta)
